bladder transitional cell carcinoma cell line
Homo sapiens, Harmonizome dataset TISSUES Text-mining Tissue Protein Expression Evidence Scores

Set type: tissue
Association: protein-tissue associations from automated text-mining of biomedical literature
Measurement: association by text-mining

Genes (225):
UPK2, TP53, ART1, UPK1B, CDH1, C1QTNF6, LUC7L3, BIRC5, UPK3B, EGFR, NF2, IFNA6, ELAVL3, HGS, MYEOV, FNBP1, POU6F1, PODN, PRAMEF12, MUC7, CASP3, UPK3A, CDKN1A, STAM, TNFSF10,
HEPACAM, XIAP, LOX, IFNB1, CRBN, SKP2, TIPARP, ODF1, RASSF1, HBEGF, EREG, STAT3, HIPK2, RPE, CCL22, HSP90AA1, POU3F3, MCRIP2, SERPINB2, NRG2, F7, MTOR, FGFR3, ROCK1P1, PLEKHB1,
CCNB1, AKT1, UPK1A, CDK2, MIR10A, TACC3, MAP2K3, HPGD, TNFRSF10B, FGFR1, TRIP10, HMBS, SH3GL2, SAA4, FAXDC2, PPARG, ROCK1, KCNK10, HRAS, IFNA2, TPX2, CDH2, ESR1, CNOT1, ERV3-1,
CTSB, MYCN, MET, SRSF1, PPM1D, PPARD, UNC5B, IDO1, ANXA5, POU3F2, CDK1, S100A11, BAX, NBPF8, NR2C2, DHCR24, FASLG, TSPO, PODXL, OR2AG1, ESR2, EPAS1, PRSS8, CPM, MMP2,
APAF1, IFNA1, TNFRSF10A, MSN, ENTPD5, PTPRN2, AREG, ARHGAP35, PLG, RB1, GPI, HAT1, COX5A, DAG1, TYMP, NR1I2, CCND1, F3, KRT7, PTPN13, DUSP1, MT3, ZYX, IL6, TRPV2,
AMFR, ALDH1A2, DKK3, TNF, CASP10, PRIMA1, EIF4EBP1, LPO, REST, ERBB4, KRT13, AQP7, TFPI, DACH1, BTG2, NUMA1, CYBB, B4GALT5, RFXANK, BCL2, AKT3, CFLAR, PTGER4, DAPK1, KRT18,
EFNA1, IL1B, ICAM1, NCOR1, C4A, SOCS3, CXCL10, CXCL8, THBS1, FOXO3, EPHA2, ID1, IL21, HMGB1, FGF9, CLEC3A, LTA, IL1A, MMP9, CLEC2B, CLEC10A, FLT4, XRCC6, LALBA, RPS6KB1,
EDNRB, SIRT1, PRKDC, HAS2, HAS1, DNTT, PDPN, IGHV3-30, VEGFC, KCNK9, NQO1, PPP1R12A, SERPINC1, POR, EDNRA, CASP9, TNFRSF1A, GSR, CAT, MMP1, FGFR2, SOD2, F2, PROS1, TFRC,
AR, CD40LG, IL4, EDN1, TYR, FGF1, HIF1A, MRE11, PLA2G6, PLAU, CKB, FLT1, WEE1, RNASEL, SPINK1, DNM2, MPZ, KRT8, RARB, FOXA1, SRC, SIRT2, CD68, FOXP3, HDAC4
